Organism: Homo sapiens
Source: Harmonizome
curated annotations of genes with biological processes

CNGB1, SLC24A4 (olfactory nerve maturation)
MPG, MUTYH, NEIL3, OGG1 (depurination; The disruption of the bond between the sugar in the backbone and the A or G base, causing the base to be removed and leaving a depurinated sugar. (Gene Ontology, GO_0045007))
DGCR8, TRUB1 (positive regulation of pre-miRNA processing)
BCDIN3D, IL6, LIN28A, LIN28B, STAT3, ZC3H10 (negative regulation of miRNA processing)
GINS3, MCM3, MCM4, MCM7, POLA1 (mitotic DNA replication initiation)
BCDIN3D, DGCR8, LIN28A, LIN28B, TRUB1 (regulation of pre-miRNA processing; Any process that modulates the frequency, rate or extent of pre-microRNA processing. (Gene Ontology, GO_2000631))
TGFBR1 (proepicardium development; The progression of the proepicardium from its formation to the mature structure. The proepicardium is an outpouching of the septum transversum. (Gene Ontology, GO_0003342))
ZPR1 (DNA endoreduplication; Regulated re-replication of DNA within a single cell cycle, resulting in an increased cell ploidy. An example of this process occurs in the synthesis of Drosophila salivary gland cell polytene chromosomes. (Gene Ontology, GO_0042023))
ABCC4, LYN, PLEK, STXBP1, TPH1 (platelet degranulation; The regulated exocytosis of secretory granules containing preformed mediators such as histamine and serotonin by a platelet. (Gene Ontology, GO_0002576))
PCSK2 (islet amyloid polypeptide processing; The formation of mature islet amyloid polypeptide (IAPP) by posttranslational processing of pro-islet amyloid polypeptide (pro-IAPP). (Gene Ontology, GO_0034231))
PARN, PNLDC1 (priRNA 3'-end processing)
FURIN (dibasic protein processing)
EXOSC10 (antisense RNA transcript catabolic process)
RCE1, USP17L2, ZMPSTE24 (CAAX-box protein processing; The second process in a series of specific posttranslational modifications to the CAAX box region of CAAX box proteins, in which the last three amino acids of the protein (AAX) are removed by proteolysis. (Gene Ontology, GO_0071586))
CDC45 (mitotic DNA replication preinitiation complex assembly; Any DNA replication preinitiation complex assembly that is involved in mitotic cell cycle. (Gene Ontology, GO_1902977))
BMP4, IL6, LIN28B, STAT3, TGFB1 (regulation of primary miRNA processing)
ABT1, NOP14, NOP9, TBL3, UTP20 (rRNA 5'-end processing; Any process involved in forming the mature 5' end of an rRNA molecule. (Gene Ontology, GO_0000967))
EXOSC10, MTREX, RBM7, ZCCHC7, ZCCHC8 (snRNA catabolic process)
AKT1 (regulation of tRNA processing)
RNF113A, RNF113B (sno(s)RNA processing)
CARM1, DNA2, PARP1, ZRANB3 (replication fork reversal)
MMP12 (neuropeptide processing)
EEA1 (synaptic vesicle endosomal processing)
RIPK1, ZC3H10 (regulation of miRNA processing)
BRCA2 (mitotic recombination-dependent replication fork processing)
MYLK3, TCAP, TTR (sarcomerogenesis; The process in which sarcomeres are added in series within a fiber. (Gene Ontology, GO_0048769))
CD34, INSM1, NEUROG3 (transdifferentiation; The conversion of a differentiated cell of one fate into a differentiated cell of another fate without first undergoing cell division or reversion to a more primitive or stem cell-like fate. (Gene Ontology, GO_0060290))
VSIG2 (transsulfuration; The interconversion of homocysteine and cysteine via cystathionine. In contrast with enteric bacteria and mammals, Saccharomyces cerevisiae has two transsulfuration pathways employing two separate sets of enzymes. (Gene Ontology, GO_0019346))
PARN, PNLDC1 (siRNA 3'-end processing)
ACTN1 (platelet morphogenesis; Generation and organization of a platelet, a non-nucleated disk-shaped cell formed by extrusion from megakaryocytes, found in the blood of all mammals, and mainly involved in blood coagulation. (Gene Ontology, GO_0036344))

Collection: GO Biological Process Annotations 2025
